KRTAP4-4 (Homo sapiens): relations recorded in curated interaction databases

KRTAP4-4 interacts with ADAMTSL4 (IntAct/BioGRID) [PMID 32296183]; ALX1 (IntAct/BioGRID) [PMID 32296183]; AQP1 (IntAct/BioGRID) [PMID 32296183]; BAG4 (IntAct/BioGRID) [PMID 32296183]; CATSPER1 (IntAct/BioGRID) [PMID 32296183]; CBX2 (IntAct/BioGRID) [PMID 32296183]; CRCT1 (IntAct/BioGRID) [PMID 32296183]; CREB5 (IntAct/BioGRID) [PMID 32296183]; CYSRT1 (IntAct/BioGRID) [PMID 32296183]; GLRX3 (IntAct/BioGRID) [PMID 32296183]; GNE (IntAct/BioGRID) [PMID 32296183]; HEY2 (IntAct/BioGRID) [PMID 32296183]; HOXA1 (IntAct/BioGRID) [PMID 32296183]; KRTAP1-3 (IntAct/BioGRID) [PMID 32296183]; KRTAP1-5 (IntAct/BioGRID) [PMID 32296183]; KRTAP10-1 (BioGRID) [PMID 32296183]; KRTAP10-10 (IntAct/BioGRID) [PMID 32296183]; KRTAP10-5 (IntAct/BioGRID) [PMID 32296183]; KRTAP10-6 (IntAct/BioGRID) [PMID 32296183]; KRTAP10-8 (IntAct/BioGRID) [PMID 32296183]; KRTAP12-1 (IntAct/BioGRID) [PMID 32296183]; KRTAP12-3 (IntAct/BioGRID) [PMID 32296183]; KRTAP13-2 (IntAct/BioGRID) [PMID 32296183]; KRTAP17-1 (IntAct/BioGRID) [PMID 32296183]; KRTAP2-3 (BioGRID) [PMID 32296183].
KRTAP4-4 interacts with KRTAP2-4 (IntAct/BioGRID) [PMID 32296183]; KRTAP26-1 (IntAct/BioGRID) [PMID 32296183]; KRTAP3-2 (IntAct/BioGRID) [PMID 32296183]; KRTAP4-2 (IntAct/BioGRID) [PMID 32296183]; KRTAP4-5 (IntAct/BioGRID) [PMID 32296183]; KRTAP5-11 (IntAct/BioGRID) [PMID 32296183]; KRTAP5-7 (IntAct/BioGRID) [PMID 32296183]; KRTAP5-9 (IntAct/BioGRID) [PMID 32296183]; KRTAP6-3 (BioGRID) [PMID 32296183]; KRTAP9-2 (IntAct/BioGRID) [PMID 32296183]; KRTAP9-3 (IntAct/BioGRID) [PMID 32296183]; KRTAP9-8 (IntAct/BioGRID) [PMID 32296183]; LCE1A (IntAct/BioGRID) [PMID 32296183]; LCE1B (IntAct/BioGRID) [PMID 32296183]; LCE1C (IntAct/BioGRID) [PMID 32296183]; LCE1D (IntAct/BioGRID) [PMID 32296183]; LCE1E (IntAct/BioGRID) [PMID 32296183]; LCE1F (IntAct/BioGRID) [PMID 32296183]; LCE2A (IntAct/BioGRID) [PMID 32296183]; LCE2B (IntAct/BioGRID) [PMID 32296183]; LCE2C (IntAct/BioGRID) [PMID 32296183]; LCE3A (IntAct/BioGRID) [PMID 32296183]; LCE3B (IntAct/BioGRID) [PMID 32296183]; LCE3C (IntAct/BioGRID) [PMID 32296183]; LCE3E (IntAct/BioGRID) [PMID 32296183].
KRTAP4-4 interacts with LCE4A (IntAct/BioGRID) [PMID 32296183]; LCE5A (IntAct/BioGRID) [PMID 32296183]; MEOX2 (BioGRID) [PMID 32296183]; NBPF19 (BioGRID) [PMID 32296183]; NOTCH2NLA (BioGRID) [PMID 32296183]; NOTCH2NLC (IntAct) [PMID 32296183]; NPDC1 (IntAct/BioGRID) [PMID 32296183]; NR4A3 (IntAct/BioGRID) [PMID 32296183]; NUFIP2 (IntAct/BioGRID) [PMID 32296183]; OTX1 (IntAct/BioGRID) [PMID 32296183]; POU4F2 (IntAct/BioGRID) [PMID 32296183]; SHFL (IntAct/BioGRID) [PMID 32296183]; SMCP (IntAct/BioGRID) [PMID 32296183]; TNS2 (IntAct/BioGRID) [PMID 32296183]; TRIM42 (IntAct/BioGRID) [PMID 32296183]; ZNF440 (IntAct/BioGRID) [PMID 32296183]; ZNF497 (IntAct/BioGRID) [PMID 32296183]; ZNF764 (IntAct/BioGRID) [PMID 32296183].